Organism: Homo sapiens
Source: MSigDB 2026.2.Hs, GO molecular function

Members (9):
- CYP4F3 (cytochrome P450 family 4 subfamily F member 3)
- CYP2U1 (cytochrome P450 family 2 subfamily U member 1)
- CYP1A1 (cytochrome P450 family 1 subfamily A member 1)
- CYP2C19 (cytochrome P450 family 2 subfamily C member 19)
- CYP1A2 (cytochrome P450 family 1 subfamily A member 2)
- CYP2C9 (cytochrome P450 family 2 subfamily C member 9)
- CYP4Z1 (cytochrome P450 family 4 subfamily Z member 1)
- CYP4B1 (cytochrome P450 family 4 subfamily B member 1)
- CYP2E1 (cytochrome P450 family 2 subfamily E member 1)

Gene set: GOMF_FATTY_ACID_OMEGA_1_HYDROXYLASE_ACTIVITY
fatty acid omega-1 hydroxylase activity
Exact source: GO:0120502
